# translation release factor activity, codon nonspecific

Organism: Saccharomyces cerevisiae S288C
Source: Gene Ontology annotations
Aspect: molecular function
Evidence codes: IBA biological aspect of ancestor

A translation release factor that is not specific to particular codons; binds to guanine nucleotides.

Genes annotated directly (1):
- PTH4 (Pth4p): enables, IBA

Identifier: GO:0016150
Parent terms: is a translation release factor activity
